tRNA-splicing ligase complex
Caenorhabditis elegans, Gene Ontology annotations

A protein complex that catalyzes the ligation of cleaved pre-tRNAs by directly joining spliced tRNA halves to mature-sized tRNAs by incorporating the precursor-derived splice junction phosphate into the mature tRNA as a canonical 3',5'-phosphodiester.

Identifier: GO:0072669
Synonyms: tRNA splicing ligase complex
Parent terms: is a intracellular protein-containing complex; is a catalytic complex
Aspect: cellular component
Evidence codes: IBA biological aspect of ancestor; IEA electronic annotation; ISS sequence or structural similarity

Genes annotated directly (4):
- arch-1 (Protein archease-like): part of, IBA
- E02H1.5 (uncharacterized protein): part of, IBA
- rtcb-1 (RNA-splicing ligase RtcB homolog): part of, IEA; IBA; ISS PMID:25366321
- tag-322 (uncharacterized protein): part of, IBA
